chaperonin-containing T-complex
Nakaseomyces glabratus CBS 138, Gene Ontology annotations

A multisubunit ring-shaped complex that mediates protein folding in the cytosol without a cofactor.

Identifier: GO:0005832
Synonyms: CCT particle; TriC
Parent terms: is a protein folding chaperone complex; part of cytosol
Aspect: cellular component
Evidence codes: IEA electronic annotation

Genes annotated directly (3):
- CAGL0G06908g: part of, IEA
- CAGL0G08272g: part of, IEA
- CCT8 (chaperonin-containing T-complex subunit CCT8): part of, IEA
